SIHA
Homo sapiens, Harmonizome dataset COSMIC Cell Line Gene CNV Profiles

Set type: cell line
Association: gene-cell line associations by copy number variation of gene across cell lines
Measurement: copy number variation by microarray

Low copy number (9):
- STK11 (serine/threonine kinase 11)
- SBNO2 (strawberry notch homolog 2)
- CRISPLD1 (cysteine rich secretory protein LCCL domain containing 1)
- POTEG (POTE ankyrin domain family member G)
- UGT2B28 (UDP glucuronosyltransferase family 2 member B28)
- SIGLEC14 (sialic acid binding Ig like lectin 14)
- HCG4B (HLA complex group 4B)
- CES1P1 (carboxylesterase 1 pseudogene 1)
- BTNL3 (butyrophilin like 3)
